Organism: Homo sapiens
Source: ChEA3 tissue library, pancreas
Content: genes co-expressed with the factor in samples of this tissue

Co-expressed genes (300):
LCP2, PLEK, GIMAP8, AIF1, GIMAP6, H4C13, MBNL3, FYB1, CALHM6, GIMAP4, PIK3CG, CD48, APBB1IP, MEOX2, GIMAP5, NKG7, EPB41, TIPE2, GZMA, TYROBP, MEF2C, IKZF1, DOCK2, EVI2B, GVINP1,
H3C11, ARHGEF6, RCSD1, GIMAP7, LILRA1, CST7, CASP1, GAPT, FGR, KLRB1, JAML, CX3CR1, SNX20, AC013264.1, GYPC, ABI3, FLI1, CYBB, BIN2, PIP4K2A, PRKCB, CYTIP, ERG, CD244, GIMAP1,
C1orf162, BTK, C19orf38, ARHGAP25, EVI2A, ARHGDIB, DOCK8, STAP1, WAS, MPEG1, HBA2, MORC3, TRGC2, KLF1, NCF1, STX11, SASH3, FGFBP2, LRRK2, CYRIA, CD52, ZEB2, H2AC8, MNDA, TBX21,
IRAG2, TASL, NFE2, WIPF1, PHOSPHO1, C1orf115, TAGAP, HCK, RASSF2, NCF2, SLA, IRF8, GZMB, RAB8A, STK17B, XXBAC-BCX360G3.2, XXBAC-BPG554J19.2, ZNF75A, SIGLEC9, FPR1, H2AC14, AL078584.1, PIK3R5, TRIM58, ANO2,
HCLS1, NCF1B, RP11-206L10.8, PRF1, CA1, AC009950.1, TNFSF8, ZNF831, PTPN22, LYL1, GMFG, CCL14, NCF4, H2AC16, GIMAP2, TRAT1, FCN1, ZNF366, FLACC1, LYN, FCGR3A, SP140, PPP1R16B, FAM107A, IL16,
PRKCQ, LY86, TMEM71, FGL2, GZMH, NCKAP1L, S100A12, TRAC, BCL2A1, DOK2, S100A9, CD2, SPIC, H2BC14, IPCEF1, CELF2, APOL3, STK4, AC079325.6, TRAK2, SCLT1, PTPRCAP, H2AC21, GAB3, PREX2,
BANK1, FCGR3B, GPSM3, LSP1, TRAF3IP3, LCP1, CD53, H1-3, RIPOR2, CEACAM21, SNCA, H4C6, GNLY, GBP5, NIN, CD300E, ARHGAP9, MKRN1, JAK2, GPR174, BTNL10P, SPTA1, HBA1, P2RY13, MYO1G,
PILRA, NHSL2, H2AC17, CLEC12A, FAM13B, GYPA, PCMTD1, TXK, GNGT2, UBASH3A, S100A8, ICAM3, AIM2, AC005086.3, FCER1G, TBC1D31, SPI1, SH2D1A, MOB3A, CD5L, BCL2, BCL11B, SKAP1, FAM78A, HEMGN,
MIER1, CLECL1, H2BC7, IRAK3, MYL4, BCL6B, ARHGAP15, ANP32B, AQP9, PTPRC, STK10, SAMSN1, IFIT1B, PYHIN1, CD86, CASP5, PSTPIP2, CXCR1, FASLG, GPR65, TRGV8, SEPTIN6, CD300A, ZEB1, NCR1,
ADGRE1, MARCHF1, DEFA3, MATK, MYO1F, TPO, MEFV, SLAMF6, OR2W3, ZCCHC7, P2RY10, IL18RAP, ITGA4, LRRC25, FABP4, RASSF3, L3MBTL3, MYCT1, DNASE1L3, FCRL6, CDYL, FAM30C, SLFN14, PSTPIP1, ALAS2,
SH2D1B, THEMIS, TCP11L2, BTLA, BCL2L2-PABPN1, IL2RB, HBB, AKNA, CCDC69, CLEC7A, NFATC3, NCR3, FNBP1, AOAH, SIGLEC7, HBM, HNRNPA3P6, HLA-DPB1, RAB8B, BPGM, CD247, ATP8B4, LST1, RASGRP4, H2AC20,
CCL4, GIT2, SMAP2, TLR4, RP11-849F2.7, CD160, RP11-632K20.7, IRF4, DTHD1, H3C10, ADIPOR1, EPB42, DAPP1, TRIM10, RNASE2, FHDC1, EPSTI1, THEMIS2, LPL, ERBIN, LILRA4, TRGV7, SSH2, NFATC2, CEACAM3

Transcription factor: TFEC (transcription factor EC)
